Organism: Homo sapiens
Source: miEAA, NPInter mature

microRNAs (25):
- hsa-miR-1207-3p
- hsa-miR-1224-3p
- hsa-miR-1321
- hsa-miR-149-3p
- hsa-miR-18a-3p
- hsa-miR-3126-3p
- hsa-miR-3147
- hsa-miR-3173-3p
- hsa-miR-365a-3p
- hsa-miR-4251
- hsa-miR-4277
- hsa-miR-4281
- hsa-miR-4293
- hsa-miR-4300
- hsa-miR-4301
- hsa-miR-449c-3p
- hsa-miR-501-3p
- hsa-miR-515-3p
- hsa-miR-516a-3p
- hsa-miR-516b-3p
- hsa-miR-518c-3p
- hsa-miR-519e-3p
- hsa-miR-624-3p
- hsa-miR-920
- hsa-miR-940

microRNA set: THY1
